GO term: myelin sheath adaxonal region
Species: Gallus gallus
Database: Gene Ontology annotations
Description: The region of the myelin sheath nearest to the axon.
Identifier: GO:0035749
Parent terms: is a cellular anatomical structure; part of myelin sheath
Aspect: cellular component
Evidence codes: IEA electronic annotation

Genes annotated directly (1):
- MPP5 (membrane palmitoylated protein 5): located in, IEA
